HOXA10 (homeobox A10)
Homo sapiens, ChEA3 tissue library, breast

Content: genes co-expressed with the factor in samples of this tissue

Co-expressed genes (300):
ITM2C, HMGA2, MTNR1A, PDPN, RP11-53M11.5, ALDH1A1, ARSL, COL26A1, TRPC6, TNNC1, TRIM71, SOX17, SEMA3D, HOXA10-HOXA9, DAPK1, FZD5, RP13-644M16.5, MYH10, POU3F3, PRSS35, ID4, GPC3, MGAT3, PAX2, ID3,
HOXA9, PLS3, MSX1, CRB2, PLBD1, CDH17, LEFTY1, RP11-11A9.1, NUAK1, CDCA7, GUCA2B, HS6ST1, GUCA2A, PRRX2, RP11-501C14.7, RP11-807H22.5, RCC2P6, DAB1, CA8, EYA4, FGF18, LGR4, VLDLR, ADGRL2, PAX8,
AC007326.9, AP1S2, GLIS3, PEG10, PREX2, RPSAP70, SPRY2, MDK, BTBD3, GNAI1, ASRGL1, HNF1B, ITM2B, DBIP2, PSAT1, KLHL14, RIPK2, HNRNPA1, TXNDC12, TKT, KISS1R, RPS24P17, SALL1, EFNA2, MFHAS1,
TWSG1, LDHB, FIGNL2, ZAR1, CALCRL, SUCLA2, SLC12A3, WDR82, FAM171B, ANXA4, HNRNPA0, IGF2BP1, GSTP1, ZDHHC8BP, GPC4, WWC2, NETO2, POGLUT2, MOXD1, SMAD6, LAMC1, NAB1, TMEFF1, COBLL1, WASF1,
STX18, CERS1, RBMS1, ZBTB45P2, RHEX, CENPV, INAVA, PITPNM1, GOLIM4, CABCOCO1, USP44, TMEM178A, HS6ST2, KIRREL1, PDXK, ZBTB45P1, ARHGAP23, RP13-644M16.1, MAL, XXBAC-BPG32J3.22, TMIE, SEPTIN2, TMEM47, TOX, PNMA8A,
NUDT15, PABPC4L, TCEA1, BCL9, TPM1, ST6GALNAC1, HAVCR1, CFAP95, IGF2BP2, PTBP1, WNT8B, HDAC9, TES, WDR91, EN2, GPX7, MECOM, PPM1B, AC073415.2, SPRY1, CTTNBP2, AC243734.1, TMSB15A, DLX6, LIPG,
MYCL, FAM169A, ADAM10, HKDC1, ZFTA, BEX2, AE000658.30, NUS1P2, RCOR2, DASS-161H22.6, SHROOM3, UBE2D2, ID1, ITGAV, SLC44A5, GULP1, SMO, PURG, ANKRD33B, SLC2A13P1, FERMT2, BUB1B, CDC7, BCAT1, WLS,
HS2ST1, RP11-326L17.1, REP15, BASP1P1, ZIC2, HMGN3, LRP6, LPGAT1, EIF1AX, PKD2, NR2F2, KB-1269D1.8, RAB34, RPL3, SH3GL2, RAB3B, ISCA1P4, KLF14, RP11-11A9.2, ETV5, LYPD6, FABP3, CDH24, TWIST1, PKMP3,
IGF2BP3, NKX6-3, LIX1, CALB1, FOXC1, HNRNPR, AC009336.19, UNC119B, RP11-119D9.4, YBX1, MCU, CGNL1, RP1-169I5.4, STRADB, SYNCRIP, RRP1B, NTN3, SDC2, KLF5, LL0XNC01-105G4.3, RP11-178C3.8, VGLL4, ORC1, QKI, PKP2,
SEPTIN11, JAG1, LRATD2, USP1, ENTREP2, CLIC5, AC011043.1, FAM168B, PCNPP1, OLFML1, HNRNPL, TCF12, RIMKLB, HOXB8, RAB40A, TRAV39, HMX2, SPINDOC, TLN2, RP11-611L7.2, HNRNPK, ISYNA1, GINS1, SLIT2, PTMA,
SPP1, PGD, ATL2, CAMK2D, HNRNPLL, DHFR, DPPA2, AC007389.1, MYRF, GLI2, SNRNP48, NRTN, KHDRBS1, RP11-548B3.3, AL022345.7, CHST9, LMNB2, CBS, KAAG1, GDF1, HOXA5, ZNF423, AC007325.2, CDC25A, DYM,
TRIM2, GXYLT1, POLR2M, TCEAL9, HNRNPM, SKP2, PTAR1, DZIP1, ZNRF3, COTL1, ATXN10, SALL2, AC007326.12, BSG, PLXND1, MSH2, KLHL23, PRDX1, LATS2, CIB2, ZCCHC3, HIRA, SET, RRH, FOLR1
